Organism: Homo sapiens
Source: Harmonizome dataset GeneRIF Biological Term Annotations
Set type: biological term
Association: gene-biological term associations from literature-supported statements describing functions of genes
Measurement: association by literature curation

Genes (586):
CCL4L2, PAX3, TFRC, FSHR, SCN5A, PAX6, EZR, ANKRD11, ITGAV, NLRP7, IFNG, CYP11B1, SUCLG1, SLC26A4, F2R, POU2AF1, MAPK1, LCAT, MAPT, FRA16D, HBB, SLCO1B3, EPAS1, KRT40, RB1,
FOXP3, DIRAS3, TOP2A, HLA-G, PROP1, NPPB, ARHGAP31, GSTO2, CTC1, ESR1, FASLG, HSF1, ARSA, EXOSC10, TOP1, NPC1, FUT3, TCF4, DDIT3, TNFAIP3, HPBP, AREG, RIGI, CLDN16, ISG15,
ABO, MMP2, NKX6-1, ANKH, GPR17, FCGR2C, TFPI2, CDKN1A, GRK5, ATP10A, DAZ1, F11, CD28, MSH2, LMNA, MAP3K1, CDKN1B, MIR181B1, SDC1, MIR192, TSPY1, PRODH, SLAMF6, OPN1LW, BRAF,
GABRA4, CCR7, STS, HPSE, BCL2L1, PRKCG, NFASC, PDGFRA, MEOX1, CHFR, PSMA2, ICAM2, PRKN, ACACB, USP19, PEX1, CEBPB, VCAN, MUC16, EXO1, ATP6V0C, DYRK1A, GNAS, LRP8, HSPA5,
RTN4, CDH1, NKX2-5, OBSCN, AGTR1, COL10A1, SHOX, MPO, GLTP, AVP, KIF21A, ASCL2, CHAT, TGFBR1, DMD, CRB1, HLA-DRB1, CAST, FOXL2, GJB1, GAA, CAT, ECE1, MYO7A, CHEK2,
PCSK5, ADAMTS13, STK11IP, MMP14, GDF15, SSTR2, KIT, POLE, EGFR, MVP, NPR2, MUC6, HLA-B, LIPG, RBP3, RAB27A, POR, APOA5, MKI67, ITPA, SLCO1B1, BAALC, IL22RA1, RXFP1, MT-ND6,
REG1A, MIR181B2, CNGA3, MT-ND5, CIITA, CD40, IL24, SLC15A2, HCP5, TPT1, STAT3, FOXO1, OXTR, CALR, TSHR, AMH, CSK, MGP, CYP2C19, CDC20, ANP32A, PIK3CA, DCLRE1C, KMT2A, VAPB,
LIPC, EMP3, RAN, DFFB, ATP8B1, ERBB2, ATM, BLNK, DNASE1L3, AMIGO2, MMP9, APTX, HPGD, CCM2, SMARCB1, IL6, TMEM70, FXN, CYP2D6, UNG, TYMS, USP26, LGALS7, ETS1, ANO7,
HLA-E, IL2, MTOR, ASL, CACNA1S, IFNAR1, IL20RA, DIABLO, CDKN1C, FGF1, MMP7, HOXB4, MED13L, GGT1, ACTN2, IL7, TXN, BIRC7, ACACA, DHH, CDX2, APOE, GCK, PECAM1, ESPL1,
FURIN, SERPINC1, ABCG8, SP1, NME1, SRY, TEK, ADAM12, CSF3R, RRM1, FGB, ID4, COL6A2, TPM2, CXCR1, ADRB1, EBAG9, VWF, INSL3, SULT2A1, NFAT5, HRAS, COL1A1, HBA2, GHRHR,
MYB, SGTA, FOXO4, PKM, MIR151A, ADAM18, PSORS1C1, CXCL12, ABCG5, FBN1, DES, ARX, TAF7, EDEM1, SPAST, AVPR2, HMGB2, GORASP1, ORM1, F2RL3, SMUG1, MT-ND4, ACTN1, OGT, MDM2,
GSTP1, PRNP, IL2RA, LPL, IFNB1, AR, AFF1, PARK7, SERPINE1, C4B, MST1R, ABCG2, C4A, FXYD5, YES1, GRN, GPIHBP1, TRPM1, NYX, HIF1A, HLA-DRB4, FPGT, KRT39, SELPLG, GRK2,
HMX1, P2RY1, ANGPTL3, CHIT1, GBA1, ALK, KIR3DS1, JAK2, TTC19, SLC2A1, SUMF1, SHBG, F3, TNFRSF10A, YWHAZ, TSC1, GP1BA, PRTN3, CXCL1, FGFR1, SLC25A4, ECT2, PLEKHA3, KRIT1, POLG,
SCN9A, NF1, EGF, DHRS2, SNCA, IL20RB, PDGFRB, MUC17, DYSF, ITGB2, GNAT2, NCAM2, MAPK3, FCER2, CHEK1, CDC73, IRF3, MIR20A, CDT1, MEFV, FN1, NRAS, MYC, NANOG, CD3G,
GGTA1P, CRP, P2RY12, PTCH1, SRCAP, MBNL1, UMPS, GSTA1, CFTR, STX11, CXCR4, TSC2, WT1, NOX1, NFATC3, HP, PCSK7, CACNA1I, BDH2, NSD1, MLH1, CD36, ABCB1, NFKB1, BMI1,
MOV10L1, BCL2, SOCS1, OCTN3, APOH, CTCF, ZMPSTE24, XIAP, GNRHR, ANTXR2, MCAM, MUC2, RXFP2, CASP8, CGB3, LAMA3, PLAC1, PFKM, CCL3L1, FAS, MIR34A, CD40LG, AKT1, GNA11, STK11,
RETN, IL12RB1, NFATC4, WNT7A, P2RX7, ARHGAP35, PNP, PEBP1, ABL1, BICC1, PIK3CG, MIR517B, DCLK1, SCN2A, CHI3L1, STAT5B, CDKN2A, CD47, HMOX1, CFI, LRP1, EPO, TYMP, YY1, SEN6A,
GJA1, PTEN, CNGB3, ARG1, NEDD8, ANGPT1, DTNA, GPR143, CD46, XRCC1, BCL6, PRF1, NR5A1, IL33, TET2, WRN, CD247, FOXE3, CTSC, PIM2, VHL, PLCB1, INS, KCNQ1, USH1C,
ADRB2, HOXD10, TP53, BMP4, PSEN1, PKLR, PLA2G4C, PDCD10, HGF, KHDC3L, IGF1R, TCL1A, B2M, IFIH1, SRD5A2, POU2F1, TLR9, IFNA2, CYP17A1, DPYS, BCHE, ELOC, ALMS1, SNORD115-1, MUSK,
KCNH2, HOXA9, PDPN, C6, PLP1, CYP19A1, SFTPB, BRCA1, TERT, NDUFS4, ITGAL, IL12A, KIR3DL1, SLC22A4, RPGR, RECQL5, BDNF, PF4, LGALS3, HPRT1, PHOX2B, CD37, TNFRSF1B, CRABP2, NPM1,
RBMY1A1, TEN1, MAD2L1BP, GABRR1, CXCL8, TNFSF10, RHD, LAMA2, PLCB4, SLC27A1, ATP1A2, ERCC1, FHIT, MIR518B, FGFR4, CASP3, APOA1, FLCN, FLT3, MAP2K1, CRYBB2, CSRP3, CHRNA1, UPB1, CDK1,
IL1A, ALDH2, CD59, PPARA, TNS2, PRSS57, ATXN1, GORASP2, FGF10, PGR, BCL2L11, CST6, CASP9, ABCC1, TRA, MRAP, CAPN3, GNAQ, CSH1, CYP2C8, ALDH3A1, SSB, SERPINA7, GIPR, ACKR1,
JAK1, REPS2, CTSK, MT1X, WNK1, RALBP1, KRT10, APC, FREM2, RPE65, SERPINB7, TGFB1, FLG, LARS1, LRRK2, MTHFR, CRYAB, PYCARD, UGT1A9, FMO3, ERBB3, EPB42, LAG3, TAT, PRKCI,
EWSR1, ANXA11, NEK8, HNF1A, CRYGB, MIR517A, CDK6, SLC17A5, CES1, CDC25C, ABCB6

Gene set: complete
